GO term: cis-regulatory region sequence-specific DNA binding
Species: Canis lupus familiaris
Database: Gene Ontology annotations
Description: Binding to a specific upstream regulatory DNA sequence (transcription factor recognition sequence or binding site, located in cis relative to the transcription start site (i.e., on the same strand of DNA) of a gene transcribed by some RNA polymerase. Cis-regulatory sites are often referred to as a sequence motifs, enhancers, or silencers.
Identifier: GO:0000987
Parent terms: is a transcription cis-regulatory region binding
Child terms with annotated genes: RNA polymerase II cis-regulatory region sequence-specific DNA binding (997); RNA polymerase III cis-regulatory region sequence-specific DNA binding (10)
Aspect: molecular function
Further genes annotated only to more specific terms: 963
Evidence codes: IBA biological aspect of ancestor; IEA electronic annotation; ISS sequence or structural similarity

Genes annotated directly (2):
- NFE2 (nuclear factor, erythroid 2): contributes to, IEA
- SOX9 (SRY-box transcription factor 9): enables, ISS

Genes annotated directly: enables, IEA (52):
AHR, ARNT, ATF2, CTCF, DMRT1, E2F1, E2F3, E2F7, E2F8, ELL, ELL3, EPAS1, FOXN4, GATA1, GATA3, GATA5, HEY1, HEY2, HIF1A, HMGA1, HMGB2, HNF1B, HOXA13, HOXD13, IRF4,
LHX1, MESP1, MSX1, MTF1, MYOD1, MYOG, NFKBIZ, NR1D2, RAD21, SMC3, SOX11, SOX8, SP3, SPI1, SRF, TBX19, TFAP2B, TFCP2, TIPARP, TWIST1, UHRF1, XBP1, YY1, ZBTB7B, ZNF395,
ZNF516, ZNF704

Genes annotated directly: enables, IBA; IEA (8):
- A0A8I3NLH6
- ELL2 (elongation factor for RNA polymerase II 2)
- FOXN2 (forkhead box N2)
- FOXN3 (forkhead box N3)
- ISL1 (ISL LIM homeobox 1)
- ISL2 (ISL LIM homeobox 2)
- JMJD8 (jumonji domain containing 8)
- LOC102152097 (RNA polymerase II elongation factor ELL2-like)
